Organism: Mus musculus
Source: Mouse Genome Informatics, Mammalian Phenotype annotations of single-gene genotypes

Genes whose perturbation gives this phenotype (2):
- Pgap1 (post-GPI attachment to proteins 1): Pgap1<tm1Osb>/Pgap1<tm1Osb> PMID:17711852
- snol: snol/snol

Further genes annotated to more specific terms (21):
Gata3 Sfn Hapln1 Ids Zic3 Ctsa B3glct Fgfr1 Gnptab Tnfsf11 Adamts2 Tmco1 Rdns Hspg2 Ski Col11a2 Arb2a Kras Chd7 Ednra Vdr

Phenotype: abnormal face shape
any anomaly in the characteristic surface outline or contour of the face
Identifier: MP:0030071
Synonyms: abnormal facial shape; face shape abnormalities
Parent terms: is a abnormal facial morphology
Child terms with annotated genes: flat face (8); triangular face (3); round face (2); coarse facial features (2); facial asymmetry (6)
